Renal Colic
Rattus norvegicus, Rat Genome Database disease ontology annotations

A severe intermittent and spasmodic pain in the lower back radiating to the groin, scrotum, and labia which is most commonly caused by a kidney stone (RENAL CALCULUS) passing through the URETER or by other urinary track blockage. It is often associated with nausea, vomiting, fever, restlessness, dull pain, frequent urination, and HEMATURIA.

Identifier: DOID:9002274
Synonyms: Acute Renal Colic; Acute Renal Colics; Renal Colics; Ureteral Colic; Ureteral Colics
Parent terms: is a Signs and Symptoms; is a Pain
Evidence codes: ISO sequence orthology

Genes annotated directly (2):
- Abcc6 (ATP binding cassette subfamily C member 6): ISO from ClinVar PMID:32873932
- Crp (C-reactive protein): ISO PMID:20206981
